Organism: Saccharomyces cerevisiae S288C
Source: Alliance of Genome Resources disease annotations
Evidence codes: IEA electronic annotation

Associated genes (2):
- COX5A (cytochrome c oxidase subunit Va): marker via orthology, IEA based on Cox4i1 (Rno)
- COX5B (cytochrome c oxidase subunit Vb): marker via orthology, IEA based on Cox4i1 (Rno)

Disease: protein-energy malnutrition
A nutritional deficiency disease that is characterized by inadequate dietary protein and calories, which can have profound systemic effects including decreased metabolism, altered tissue distribution, compromised immunity, and impaired growth, and has material basis in dietary deprivation.
Identifier: DOID:11801
Synonyms: protein calorie malnutrition; protein-energy malnutritions
Parent terms: is a nutritional deficiency disease; is a Protein Deficiency
